Organism: Homo sapiens
Source: DSigDB
Evidence: ChEMBL activity

Targets (1):
- INSR (insulin receptor)

Compound: 1,2,3,4,6-pentakis-o-(3,4,5-trihydroxybenzoyl)-d-glucopyranose
